Compound: Neratinib
Species: Homo sapiens
Database: DSigDB
Evidence: text mining of abstracts

Genes named with it (3):
- DDR2 (discoidin domain receptor tyrosine kinase 2): PMID 21395644, 20142587, 22418773, 24044505, 23359171
- EGFR (epidermal growth factor receptor): PMID 20479403, 24787047, 21487605, 22548830, 22491935, 24876102
- ERBB2 (erb-b2 receptor tyrosine kinase 2): PMID 24891343, 22410709, 21129613, 23953056, 24655723, 24787047
